# PMC3849180-pone.0080625.s005.xls-Sheet1-Table S1 Genes That Down-Regulated By miR-99 Family Members

Organism: Homo sapiens
Source: Enrichr library Rummagene signatures
Set type: gene sets mined from supplementary tables of open-access papers
Resource: https://rummagene.com/

Labelled down (252):
ABCB6, ACE2, ADAM19, AKR1B10, AKR1B15, ALX4, ANKRD52, AP1AR, ARHGAP23, ARL8B, ARPP19, ARRDC4, ASNS, ATP6AP1, ATP6V1C1, ATXN2L, B3GLCT, B3GNT2, BAZ2A, BIRC8, BLOC1S6, BMPR2, BPGM, BTBD3, CAMK2D,
CAMTA1, CASZ1, CBFA2T2, CCDC171, CCDC59, CCDC92, CCL2, CCL5, CCL7, CCSAP, CD14, CD209, CD33, CD47, CD99L2, CDC50A, CDK6, CDKN1A, CDO1, CENPH, CEP104, CEP70, CIB2, CIRBP, CISD1,
CLCN5, CLDN3, CPEB3, CPLANE2, CTCFL, CTDSPL, CXCL13, CXCL16, CYP2C18, CYP4F3, DEGS1, DENND2C, DGCR2, DIO1, DNAJB4, DNASE2B, DYNLRB2, EDN1, EEA1, EIF1AX, EIF1AY, EIF5, EPDR1, EVI2A, FABP5,
FABP5P3, FDX1, FGFR3, FLRT2, FOLH1, FOLH1B, FRZB, FZD5, FZD7, FZD8, GALNT11, GFM1, GKAP1, GOLGA4, GOPC, GPAM, GPNMB, GPR37L1, GRAMD1C, GREM2, GRHL1, GXYLT1, H2AC12, H4C1, H4C11,
H4C12, H4C13, H4C14, H4C15, H4C16, H4C2, H4C3, H4C4, H4C5, H4C6, H4C8, H4C9, HABP2, HECA, HIGD1A, HIPK3, HMGB3, HMGN5, HOPX, HOXA1, HOXA10, HOXA3, HSD11B1, HSPA4L, HSPB2,
HSPE1, HYCC2, HYLS1, IL6, IMPDH1, INPP4B, KBTBD8, KCND3, KCNE4, KCTD10, KCTD6, KIF14, KLHL24, LPGAT1, LRRC8B, LSM5, MAFB, MAGI2, MAP2, MAP9, MEF2C, MID1, MMP10, MMP13, MRPL22,
MRPL57, MYBL1, MYCBP, NAP1L1, NEDD4, NFYB, NID2, NKIRAS1, NKX3-1, NMT1, NPC1L1, NPR3, NUDT1, NXNL2, OR13D1, OR14J1, PAMR1, PAPPA, PCDHB16, PCMTD1, PHC3, PHF10, PIMREG, PLEKHF2, PLPPR4,
POU3F1, POU3F2, PPID, PPM1H, PPP4R3B, PSMC3IP, PTPRZ1, RAB15, RAMP1, RASA3, REEP3, RFC1, RGS9BP, RIMS1, RIOX1, RNF144B, RNF8, RNFT1, ROCK1, RPL36A, RSRC1, SCN3A, SELENOP, SEMA3C, SERPINA12,
SESN2, SESN3, SGMS2, SGPP1, SGSM1, SIAE, SIGLEC6, SLAMF1, SLC16A6, SLC2A12, SLC30A1, SLC39A6, SLC44A1, SLC7A11, SLC7A8, SLITRK5, SMARCA5, SNX9, SORBS2, SPC25, SPRR2A, SPRR2B, SPRR2D, SPRR2E, SPRR2F,
SPRR2G, SQOR, SSB, STOM, SUDS3, TAF13, TBC1D16, TFPI, TMEFF2, TMEM135, TMEM41B, TMTC1, TOPAZ1, TRIB2, TTK, TULP4, TYMS, UHMK1, VLDLR, XIAP, ZBTB16, ZBTB34, ZDHHC18, ZKSCAN7, ZNF322,
ZNF852, ZNRF2

Study: PMC3849180
